# lacrimal gland development

Organism: Homo sapiens
Source: miEAA, miRPathDB GO Biological process mature

microRNAs (3):
- hsa-miR-140-5p
- hsa-miR-138-5p
- hsa-miR-495-3p
